# SCMH1

Organism: Homo sapiens
Source: miEAA, NPInter mature

microRNAs (39):
- hsa-miR-10b-3p
- hsa-miR-1180-3p
- hsa-miR-1234-3p
- hsa-miR-1265
- hsa-miR-1278
- hsa-miR-188-3p
- hsa-miR-196b-3p
- hsa-miR-198
- hsa-miR-296-3p
- hsa-miR-30a-3p
- hsa-miR-30b-3p
- hsa-miR-30c-1-3p
- hsa-miR-30d-3p
- hsa-miR-30e-3p
- hsa-miR-3115
- hsa-miR-3121-3p
- hsa-miR-3151-5p
- hsa-miR-3163
- hsa-miR-340-3p
- hsa-miR-363-3p
- hsa-miR-421
- hsa-miR-4279
- hsa-miR-4288
- hsa-miR-4297
- hsa-miR-4298
- hsa-miR-486-3p
- hsa-miR-489-3p
- hsa-miR-509-3p
- hsa-miR-514a-3p
- hsa-miR-514b-3p
- hsa-miR-532-3p
- hsa-miR-542-3p
- hsa-miR-628-3p
- hsa-miR-647
- hsa-miR-671-3p
- hsa-miR-759
- hsa-miR-885-3p
- hsa-miR-92a-2-5p
- hsa-miR-93-3p
